metaphyseal dysplasia-maxillary hypoplasia-brachydactyly syndrome
Xenopus tropicalis, Alliance of Genome Resources disease annotations

An osteochondrodysplasia characterized by metaphyseal flaring of long bones, enlargement of the medial halves of the clavicles, maxillary hypoplasia, variable brachydactyly, and dystrophic teeth that has material basis in heterozygous duplication of the RUNX2 gene on chromosome 6p21.1.

Identifier: DOID:0111513
Synonyms: MDMHB; METAPHYSEAL DYSPLASIA AND MAXILLARY HYPOPLASIA WITH OR WITHOUT BRACHYDACTYLY; metaphyseal dysplasia, maxillary hypoplasia, brachydactyly; metaphyseal dysplasia with maxillary hypoplasia and brachydactyly; metaphyseal dysplasia with maxillary hypoplasia with or without brachydactyly
Parent terms: is a brachydactyly; is a autosomal dominant disease; is a osteochondrodysplasia; is a Facies
Evidence codes: IEA electronic annotation

Associated genes (1):
- runx2 (RUNX family transcription factor 2): implicated via orthology, IEA based on RUNX2 (Hsa)
